Compound: CYPROHEPTADINE
Species: Homo sapiens
Database: DSigDB
Evidence: ChEMBL activity

Targets (2):
- DRD1 (dopamine receptor D1): Potency 1995.3 nM
- CYP2D6 (cytochrome P450 family 2 subfamily D member 6 (gene/pseudogene)): AC50 2511.89 nM; AC50 3981.07 nM; AC50 12589.2 nM; Potency 2511.9 nM
